cellular response to interleukin-13
Canis lupus familiaris, Gene Ontology annotations

Any process that results in a change in state or activity of a cell (in terms of movement, secretion, enzyme production, gene expression, etc.) as a result of an interleukin-13 stimulus.

Identifier: GO:0035963
Synonyms: cellular response to IL-13
Parent terms: is a response to interleukin-13; is a cellular response to cytokine stimulus
Child terms with annotated genes: interleukin-13-mediated signaling pathway (6)
Aspect: biological process
Evidence codes: IEA electronic annotation

Genes annotated directly (1):
- SHPK (sedoheptulokinase): involved in, IEA

Further genes annotated to more specific terms (6):
- IL13RA2 (interleukin 13 receptor subunit alpha 2)
- JAK1 (Janus kinase 1)
- IL4R (interleukin 4 receptor)
- IL13 (interleukin 13)
- IL13RA1 (interleukin 13 receptor subunit alpha 1)
- STAT6 (signal transducer and activator of transcription 6)
